Disease: Acute myelomonocytic leukemia
Species: Homo sapiens
Database: DisGeNET, curated associations
UMLS: C0023479
Class: Neoplastic Process

Associated genes (5):
- MYH11 (myosin heavy chain 11): score 0.57; CTD, ORPHANET; 2 papers
- CBFB (core-binding factor subunit beta): score 0.55; CTD, ORPHANET; 2 papers
- KMT2A (lysine methyltransferase 2A): score 0.40; CTD; 1 papers
- FLT3 (fms related receptor tyrosine kinase 3): score 0.34; ORPHANET; 1 papers
- KIT (KIT proto-oncogene, receptor tyrosine kinase): score 0.30; ORPHANET; 2 papers
